Organism: Homo sapiens
Source: Enrichr library TISSUES Curated 2025
Set type: genes or proteins expressed in a tissue or cell type
Resource: https://tissues.jensenlab.org/Search

Genes (165):
RNASEH2C, COQ5, DGLUCY, BHMT2, ITLN1, AAAS, ANXA6, GALNT18, DARS1, RSU1, CREBRF, PRIMPOL, GNAS, MGLL, PLTP, SNAPIN, RNF25, ANO6, MRPL17, DGAT2, EIF3L, PELI3, CAV1, NEDD4, PARVA,
EHBP1, SH2D4A, SOAT1, CNEP1R1, G3BP1, ZNF449, TMEM41A, DEPP1, SCD, ELOVL1, YIPF1, TPGS1, TBC1D3I, VIM, HSPD1, ARMCX6, THAP1, CNNM3, SH3GLB2, OLFML3, RSAD1, SETD2, ECHDC3, ALKBH4, CD68,
AVPI1, RUVBL1, VIPR2, PHC3, ADIPOQ, RNPC3, CPAMD8, TIMM22, GNAI1, RRAGB, DENND10, ATP5F1B, ALDH4A1, FSHR, RACK1, SMARCD3, HYCC2, LRPAP1, PPARG, PAAF1, METTL17, SDF4, APMAP, SLC66A1, STX1A,
ACACA, CRCP, AOC3, EHD2, AQP7, ENO1, MRPL45, ANP32E, NSMCE4A, ADI1, ITGB2, RHOA, IL34, MECOM, RBM26, PLEKHH2, ALDH2, TSC22D3, PSMC3, ASB14, BORCS6, TMEM185B, PPP1R1B, HADHB, LOXL2,
MRPL24, ROBO4, TMEM254, MOV10L1, ADIPOR1, CIDEC, ANGPTL4, SIN3B, ARHGEF6, CAP1, PID1, ACSF2, ZZZ3, DNAJB12, TCAIM, EIF4B, TET2, MCUR1, TMEM204, ERAP1, UBXN2A, UCP1, SCARA5, PNPLA8, LGALS12,
ARID4B, SLC37A2, CS, CALB2, UCP2, NDUFAB1, RRAS, SNX17, SDHA, ACAA2, ADIRF, ID4, ZNF414, ACACB, PGR, UQCRC1, ANXA5, YIPF5, PDE3B, ERLIN1, MTERF2, DERA, TPRA1, XPNPEP1, ICE2,
PCDHB16, CMBL, PLIN1, GPT2, HEXA, AADACL2, SMUG1, SMG8, GRN, KIF16B, KCNT2, MRPL58, MRAP, CD36, ACD

Gene list: ADIPOSE TISSUE
